Organism: Mus musculus
Source: miEAA, GO Annotations indirect mature

microRNAs (4):
mmu-miR-129-5p, mmu-miR-590-3p, mmu-miR-709, mmu-miR-7a-5p

microRNA set: NAD+- protein-aspartate ADP-ribosyltransferase activity (GO:0140806)
